Organism: Mus musculus
Source: miEAA, NPInter mature

microRNAs (37):
mmu-miR-500-3p, mmu-miR-133c, mmu-miR-497a-5p, mmu-miR-3064-5p, mmu-miR-362-5p, mmu-miR-136-5p, mmu-miR-1197-3p, mmu-miR-217-5p, mmu-miR-1907, mmu-miR-6353, mmu-miR-199b-5p, mmu-miR-15b-5p, mmu-miR-322-5p, mmu-miR-22-3p, mmu-miR-379-5p, mmu-miR-133b-3p, mmu-miR-411-3p, mmu-miR-503-5p, mmu-miR-18b-5p, mmu-miR-191-5p, mmu-miR-6901-5p, mmu-miR-491-5p, mmu-miR-433-3p, mmu-miR-668-3p, mmu-miR-199a-5p,
mmu-miR-544-5p, mmu-miR-18a-5p, mmu-miR-6342, mmu-miR-195a-5p, mmu-miR-490-3p, mmu-miR-15a-5p, mmu-miR-16-5p, mmu-miR-183-5p, mmu-miR-409-3p, mmu-miR-6419, mmu-miR-493-3p, mmu-miR-877-5p

microRNA set: NONMMUG006591
